microRNA set: regulation of plasma membrane repair (GO:1905684)
Species: Homo sapiens
Database: miEAA, GO Annotations indirect mature

microRNAs (157):
hsa-miR-3661, hsa-miR-1305, hsa-miR-3136-3p, hsa-miR-106b-5p, hsa-miR-6077, hsa-miR-15b-3p, hsa-miR-3689b-3p, hsa-miR-30c-1-3p, hsa-miR-4659a-3p, hsa-miR-3122, hsa-miR-3680-5p, hsa-miR-6893-5p, hsa-miR-887-5p, hsa-miR-4728-5p, hsa-miR-4750-3p, hsa-miR-7111-3p, hsa-miR-3191-5p, hsa-miR-186-3p, hsa-miR-7157-5p, hsa-miR-6780a-5p, hsa-miR-149-3p, hsa-miR-301a-5p, hsa-miR-518a-5p, hsa-miR-603, hsa-miR-6875-3p,
hsa-miR-1193, hsa-miR-3941, hsa-miR-3120-5p, hsa-miR-125b-2-3p, hsa-miR-671-5p, hsa-miR-4256, hsa-miR-520g-3p, hsa-miR-4329, hsa-miR-520a-3p, hsa-miR-631, hsa-miR-30b-3p, hsa-miR-6808-5p, hsa-miR-4789-3p, hsa-miR-302b-3p, hsa-miR-4643, hsa-miR-4481, hsa-miR-6507-5p, hsa-miR-4524b-3p, hsa-miR-301b-5p, hsa-miR-9500, hsa-miR-520c-3p, hsa-miR-6513-5p, hsa-miR-486-3p, hsa-miR-7106-5p, hsa-miR-3153,
hsa-miR-527, hsa-miR-124-3p, hsa-miR-6888-3p, hsa-miR-92a-3p, hsa-miR-6895-3p, hsa-miR-6780a-3p, hsa-miR-24-3p, hsa-miR-6754-3p, hsa-miR-548aw, hsa-miR-5196-5p, hsa-miR-17-5p, hsa-miR-4731-5p, hsa-miR-1827, hsa-miR-362-3p, hsa-miR-150-5p, hsa-miR-3689a-3p, hsa-miR-4745-5p, hsa-miR-4284, hsa-miR-4768-3p, hsa-miR-149-5p, hsa-miR-6821-5p, hsa-miR-3650, hsa-miR-4747-5p, hsa-miR-20b-5p, hsa-miR-338-3p,
hsa-miR-665, hsa-miR-372-3p, hsa-miR-484, hsa-miR-520e-3p, hsa-miR-302c-3p, hsa-miR-331-3p, hsa-miR-4310, hsa-miR-20a-5p, hsa-miR-4267, hsa-miR-6739-5p, hsa-miR-6881-3p, hsa-miR-5008-5p, hsa-miR-593-3p, hsa-miR-6818-3p, hsa-miR-6814-5p, hsa-miR-370-5p, hsa-miR-6883-5p, hsa-miR-4649-3p, hsa-miR-6783-5p, hsa-miR-450a-1-3p, hsa-miR-3929, hsa-miR-7160-5p, hsa-miR-193b-3p, hsa-miR-3689c, hsa-miR-302a-3p,
hsa-miR-4478, hsa-miR-520d-3p, hsa-miR-519d-3p, hsa-miR-490-3p, hsa-miR-93-5p, hsa-miR-302e, hsa-miR-6871-5p, hsa-miR-302d-3p, hsa-miR-1294, hsa-miR-7977, hsa-miR-4453, hsa-miR-4316, hsa-miR-373-3p, hsa-miR-324-3p, hsa-miR-6799-5p, hsa-miR-466, hsa-miR-520b-3p, hsa-miR-106a-5p, hsa-miR-1296-5p, hsa-miR-512-3p, hsa-miR-4457, hsa-miR-526b-3p, hsa-miR-5589-5p, hsa-miR-1273h-5p, hsa-miR-9-5p,
hsa-miR-6818-5p, hsa-miR-7-5p, hsa-miR-4659b-3p, hsa-miR-8485, hsa-miR-6788-5p, hsa-miR-520h, hsa-miR-877-3p, hsa-miR-4722-5p, hsa-miR-329-3p, hsa-miR-4257, hsa-miR-6778-5p, hsa-let-7f-5p, hsa-miR-6785-5p, hsa-miR-6779-5p, hsa-miR-4524a-3p, hsa-miR-1233-5p, hsa-miR-4688, hsa-miR-6837-3p, hsa-miR-6733-5p, hsa-miR-7155-3p, hsa-miR-513b-5p, hsa-miR-940, hsa-miR-412-3p, hsa-miR-197-3p, hsa-miR-4538,
hsa-miR-2467-3p, hsa-miR-8070, hsa-miR-26b-5p, hsa-miR-3913-5p, hsa-miR-6867-5p, hsa-miR-6743-5p, hsa-miR-30c-2-3p
